Organism: Homo sapiens
Source: Gene Ontology annotations
Aspect: molecular function
Evidence codes: IDA direct assay

Genes annotated directly (1):
- SLC36A1 (solute carrier family 36 member 1): enables, IDA (has target start location external side of plasma membrane; has target end location cytoplasmic side of plasma membrane) PMID:19074966

GO term: ABC-type taurine transporter transporter activity
Enables the transfer of taurine from one side of a membrane to the other according to the reaction: ATP + H2O + taurine(out) = ADP + phosphate + taurine(in).
Identifier: GO:0015411
Synonyms: taurine ABC transporter
Parent terms: is a taurine transmembrane transporter activity; is a ABC-type alkanesulfonate transporter transporter activity
